# COLO818

Organism: Homo sapiens
Source: Harmonizome dataset CCLE Cell Line Gene CNV Profiles
Set type: cell line
Association: gene-cell line associations by copy number variation of gene across cell lines
Measurement: copy number variation by microarray

High copy number (330):
PSMD6, SORD, TMEM236, DPY19L2, RAB7A, LOC653712, CFAP92, ACAD9, GP9, EFCC1, RAB43, CNBP, H1-8, RHO, EFCAB12, MBD4, IFT122, ABTB1, PODXL2, TPRA1, MCM2, SEC61A1, TRH, TMCC1-DT, LOC90246,
LINC02915, H1-10-AS1, COPG1, H1-10, HMCES, DNAJB8, GATA2, DNAJB8-AS1, SNORA7B, RPL32P3, ISY1, ISY1-RAB43, PLXND1, EEFSEC, MGLL, JMJD7, PLA2G4B, JMJD7-PLA2G4B, RUVBL1, TSLIG3B, RASGRP1, LINC02694, SPRED1, RPN1, LINC01565,
TMCC1, KBTBD12, EHD4, MIR4310, PLA2G4D, MAPKBP1, PLA2G4E, FEZF2, KNSTRN, MRPL42P5, PHGR1, DISP2, RPUSD2, GPR176, CCDC9B, ANKRD63, SRP14, EIF2AK4, ITPKA, TMCO5A, LTK, TYRO3, MIR626, MGA, SPTBN5,
MIR627, IVD, TMEM87A, BAHD1, CHST14, OIP5, CHP1, OIP5-AS1, PAK6-AS1, PAK6, BUB1B, NUSAP1, NDUFAF1, BMF, PLCB2, EXD1, RTF1, HAUS2, LRRC57, RPAP1, PRICKLE2-AS3, CDAN1, UBR1, TTBK2, GANC,
CAPN3, VPS39, PLA2G4F, THBS1, LINC00698, ADAMTS9, SRP14-DT, PRICKLE2-AS2, PRICKLE2-AS1, LINC00994, PDE4DIP, SNAP23, TGM7, ZSCAN29, MAPDA, LCMT2, TGM5, EPB42, ZNF106, TMEM62, CCNDBP1, STARD9, CSNK1A1P1, TUBGCP4, PIK3R4,
COL6A6, ASTE1, NUDT16, NUDT16L2P, LOC339874, NEK11, PRICKLE2, ELL3, ADAMTS9-AS2, FSIP1, KNL1, LOC145845, CCDC32, RAD51-AS1, RMDN3, GCHFR, DNAJC17, C15orf62, TP53BP1, MIR4510, EIF3J-DT, EIF3J, GJD2, MIR1282, HYPK,
SERF2-C15ORF63, SERF2, MFAP1, SERINC4, CTDSPL2, ZFYVE19, DPH6-DT, UBE3A, ATP2C1, MRPL3, SNORA58, MAGI1-AS1, PDIA3, MEIS2, MAP1A, GOLGA6L7, SNORD115-42, SNORD115-47, SNORD115-45, SNORD115-44, RAD51, COL6A5, GOLM2, SNORD115-48, PATL2,
B2M, TERB2, PIN4P1, SPG11, NSMCE3, WDR76, SNORD115-40, SNORD115-41, PPP1R14D, LOC100289656, PDCD6IPP2, MIR3942, SNTN, C3orf49, THOC7, CATSPER2P1, WHAMMP2, HERC2, MIR4715, SNORD115-1, SYNPR, ANP32AP1, CDIN1, ZNF770, AQR,
ATXN7, TRIM69, ACTC1, SNORD115-26, SNORD115-38, SNORD115-30, SNORD115-39, SNORD115-28, PWAR4, SNORD115-23, SNORD115-24, SNORD115-22, SNORD115-25, SNORD115-20, SNORD115-37, SNORD115-33, SNORD115-34, SNORD115-35, SNORD115-17, SNORD115-19, SNORD115-18, SNORD115-16, SNORD115-27, SNORD115-14, SNORD115-13,
RHOV, INO80, DLL4, SYNPR-AS1, PSMD6-AS2, SNORD115-2, PWAR1, SNHG14, KBTBD8, LINC00929, FRMD5, MIR4272, ATP10A, BLOC1S6, TJP1, GABRA5, SNORD115-21, SNORD115-31, SNORD115-32, SNORD115-15, GOLGA8B, ENTREP2, SPINT1, VPS18, LRIG1,
OCA2, CYFIP1, CHAC1, SNORD116-2, SNORD116-5, SNORD116-7, SNORD116-8, SNORD116-6, SNORD116-9, SNORD116-3, SNORD116-1, SNORD116-4, SNORD116-27, SNORD116-12, SNORD116-25, SNORD116-10, SNORD116-16, SNORD116-17, SNORD116-14, SNORD116-19, SNORD116-18, SNORD116-11, SNORD116-13, SNORD116-15, SNORD116-29,
SNORD116-20, SNORD116-26, SNORD116-24, SNORD116-22, SNORD116-23, SNORD116-21, SNORD116-28, SNORD64, PWARSN, SNORD108, PWAR5, SNORD107, MIR147B, COXFA4L3, SLC30A4, HMGN2P46, DUOX1, DUOXA2, DUOXA1, SHF, APBA2, MIR211, MTMR10, SLC25A26, FAN1,
MAGI1, KLF13, LOC283710, GABRB3, SUCLG2, TRPM1, SLC28A2, SNURF, NPAP1, LOC100128714, GATM, AFG2B, TUBGCP5, LOC283683, NIPA2, RABL2B, KATNBL1, HERC2P10, PPIP5K1, PWRN1, SQOR, TAFA4, OTUD7A, AVEN, PGBD4,
EMC7, CHRM5, ZNF658, DPH6, NIPA1

Low copy number (37):
PRR16, CBR3-AS1, PLCL1, LOC728730, MAP4K3, ADH1C, GFPT2, ASTN2, SLC39A12, BOLL, MIR3123, EPB41L4B, ZNF438, GPR158, ARSB, FRAS1, COL26A1, TRIM64B, ETV6, ASAH2, UNC5D, FBXL7, ORM2, BOK-AS1, PFN1P2,
LOC653513, NBPF9, FGF7P3, EIF5AL1, TENM3, RGS7, ARHGAP44, GRIA3, ITPR1, ERBB4, GBE1, DLGAP1
